Guanosine triphosphate
Homo sapiens, Harmonizome dataset HMDB Metabolites of Enzymes

Link: http://www.hmdb.ca/metabolites/HMDB01273
Set type: metabolite
Association: protein-metabolite associations by manual literature curation
Measurement: association by literature curation

Genes (553):
CDC42EP4, LRRK2, ELMO2, RAP1A, DAAM1, POLR1E, TUBA1C, GRAP, DRG1, GBP4, RUNDC3A, DOCK5, AK5, MAPKAP1, HERC1, EEF1A1P5, GGA3, PREX1, SEC31A, KIF20A, ENTPD4, ARHGEF10L, ARCN1, TUBA1A, EEF2,
TRIP10, GRB2, PABPN1, PAK2, EXOC2, ADCY5, ARFGAP2, GUCY1A1, ARF4, CANT1, TUBAL3, RANBP17, POLR2F, TUBA4A, RAPGEF2, GNAL, CSE1L, RAPGEF5, NME3, PLCE1, MADD, ROCK2, DIRAS2, ARFIP1, GMPPB,
GNAT1, ADCY2, NME6, GTPBP4, ARHGDIG, GFM1, MOCS1, POLR2J, PLEKHG6, TIAM2, ARFGAP1, IQSEC3, RAB3GAP1, DIAPH1, SEC16A, GNAZ, PCK1, FGD5, GPSM1, ARF1, ERAL1, PARD6G, IRGC, RHPN2, MFN1,
GNL3, POLR2B, COPZ1, NKIRAS2, RRAS2, GNA14, PARD6B, PAK1, DOCK7, NME4, ARHGEF28, ADCY10, GBP2, TSFM, CGAS, AGAP1, RHOD, AGAP2, KPNA1, RASGRP2, ARHGEF2, PSD4, GNG2, POLR1F, RRAGD,
DOCK8, PSD, DOCK6, RABEP2, ARF6, ARHGEF18, POLR2D, ARL5B, EFTUD2, GNAO1, GNL2, ARHGEF1, GDI1, XPO5, RABEP1, ADCY3, ENTPD1, FGD6, CTPS1, PHAX, KNDC1, EIF2B4, GCH1, VAV2, IPO4,
RASGEF1B, DOCK11, POLR2K, ARFGAP3, RAPGEF6, ADCY7, RHOT1, GIMAP7, DNM2, TUBB1, PARD6A, GTPBP2, RIT2, CYTH1, TUBA1B, PAK6, TUBB3, COPG2, EIF2B2, CYTH2, ARHGEF39, PREB, COPE, RAPGEFL1, GNG12,
RIN3, RANBP1, RAP1GDS1, ENTPD2, RASEF, RIN1, ARHGEF9, PI4K2B, PAK4, GOLGA2, SERGEF, PAK5, KPNA5, CDC42BPG, TUBB2A, BAIAP2, EEF1A1, COPA, ARHGEF6, DNM1L, GNAS, GNL1, GMPS, PAK3, GNL3L,
RANGRF, RASGRP3, OAS3, ACAP1, RHOA, GNB4, CDC42EP5, UCK1, EIF2S1, POLR3D, IPO9, ELMO1, SRP54, POLR3B, RIC8B, HHAT, ENTPD8, RAP2A, MLPH, FGD3, NET1, PREX2, NPR2, GSPT1, GNAQ,
RAB11FIP4, GNGT1, HRAS, RANBP9, NGEF, NME1, ENPP1, ARHGEF7, RCC2, RCC1, GNG7, GNB2, KPNA2, ARHGEF17, DIAPH2, DEF6, RBM4, EXOC7, IQGAP1, GNA11, ARHGEF4, RGPD8, RAC3, GLUD1, TUBA3E,
GTPBP6, CYTH3, TUBA3C, RAB11FIP5, ADCY8, SAR1B, COPB1, RAB3GAP2, NOL8, GNAI2, ARFGEF2, EEF1A2, RRAGC, GBP6, RIC8A, ELMO3, NME5, RABGEF1, KPNA6, RANBP2, SORBS3, GNGT2, PLXNB1, ASAP2, RANBP3,
PLD1, XPO7, RALBP1, GTPBP10, RIN2, POLR3C, NME2, DOCK4, POLR2A, SUCLA2, EIF2A, HYKK, TUBB8, ERAS, RASIP1, RASGRF2, REM2, ENTPD7, GNG13, CDC42SE1, CDC42EP2, RASGRP4, SOS1, CDC42BPB, RUFY1,
GULP1, ADCY6, ECT2L, KALRN, SCAP, ARF5, GBP1, RTKN, DRG2, SYTL3, CIT, EXOC8, GSPT2, RASD2, GIMAP1, RHOQ, RAPGEF4, IPO13, FNBP1, GNG5, OLA1, ARFIP2, FGD1, ACSM6, ALS2CL,
DNM3, CDC42BPA, ARL5C, RALGPS1, FGD4, PDCL, KPNA4, GGA2, RHEBL1, ARF3, CDC42, GFM2, ADCY4, TUBB2B, POLR3F, POLR2I, RALGPS2, RERG, RHPN1, GUCY2F, GIMAP2, GIMAP5, GNA12, KPNA3, PDC,
KRAS, POLR3E, MCF2L2, SBDS, GNG4, XPO1, RAC1, STAU2, PICK1, POLR1D, GIMAP6, BCR, EIF2S2, NOLC1, OPHN1, GBP3, GNAI1, SWAP70, SPAG1, SRY, DOCK1, POLR1A, NUDT2, ROCK1, SAR1A,
GNAI3, POLR3G, ARHGEF25, EFL1, EIF5, GMPPA, RAB5B, POLR3K, DIRAS1, GBP7, FARP2, ARHGAP21, NXT1, GTPBP3, EEA1, GNA15, IPO7, CYTH4, RIMS2, STXBP1, GNG3, ADCY9, LRRK1, ARL17A, MTG1,
POLR1H, RGL3, RNGTT, GUCY1B2, CDC42EP3, MTIF2, UCKL1, GNB1, RAB5A, GUCY1B1, CYFIP1, PKLR, RRAGB, POLR2E, ADSS2, EEF1D, TUBA8, CDC42SE2, ARL2BP, RIMS1, RABEPK, RGL1, ARHGEF3, DENND5A, TUFM,
GUCY2C, PARD3, ARFGEF1, CDC42EP1, RGL2, RAP2B, ARHGEF11, RAB11FIP2, SH3RF1, ARHGDIA, FBXO8, WDR44, SYTL5, ITPA, DOCK9, MCF2, CCPG1, IPO11, NKIRAS1, DOCK3, NME2P1, RPH3AL, HBS1L, POLR1C, RASGRP1,
REP15, TIAM1, BLZF1, RALGDS, ADSS1, ARHGAP32, RASSF2, DIAPH3, RAB1B, RIT1, EIF2S3, DOCK10, SOS2, ABI1, ADCY1, OPA1, EEF1B2, POLR2H, TNPO1, SUCLG2, POLR1B, RASGRF1, ACSM1, NEK9, PCK2,
MYRIP, GNB3, RBSN, IPO5, TRIO, TUBB, THG1L, GDI2, EIF2B3, ETF1, RHOF, TNPO2, RASGEF1A, GUCY2D, GIMAP8, IQSEC1, POLR3GL, UCK2, GNG10, FNBP1L, DNM1, ARHGDIB, RP2, RAB15, XPOT,
GNG11, POLR2C, EIF5B, GCHFR, SYTL1, SYTL2, TUBB4B, POLR3H, TPPP, ARHGEF26, ENTPD3, FGD2, GAPVD1, DOCK2, RAB1A, KPNB1, GTPBP1, GNA13, MTG2, CTNNAL1, IPO8, EEFSEC, ARHGEF12, GIMAP4, GEM,
ARL4C, NIN, COPG1, RASSF4, SEPTIN10, EIF2B1, TBCD, XPO4, GNAT2, PSD3, POLR2L, GBF1, GUCY1A2, RAC2, LSG1, EHD2, ERC1, SPRY4, RASGEF1C, POLR2J2, NPR1, MCF2L, RRAGA, POLR2G, RAB3IL1,
MFN2, GNG8, POLRMT, RAPGEF3, RAN, NME7, RHOJ, SUCLG1, RHOU, NRAS, GOLGA5, FPGT, LPAR2, VAV3, GGA1, GUF1, TUBB6, COPB2, SRPRA, RND3, ARHGEF37, RND1, PKM, ABR, EIF2B5,
RHEB, POLR3A, GNB5
